Organism: Homo sapiens
Source: Gene Ontology annotations
Aspect: biological process
Evidence codes: IC inferred by curator; IDA direct assay; IMP mutant phenotype

Genes annotated directly (4):
- LPL (lipoprotein lipase): involved in, IMP PMID:11342582; IC PMID:3973011
- APOH (apolipoprotein H): involved in, IDA (part of triglyceride transport) PMID:7417307
- APOA4 (apolipoprotein A4): involved in, IDA PMID:2307668
- APOC2 (apolipoprotein C2): involved in, IDA PMID:10727238

GO term: chylomicron remodeling
The acquisition, loss or modification of a protein or lipid within a chylomicron, including the hydrolysis of triglyceride by lipoprotein lipase and the subsequent loss of free fatty acid.
Identifier: GO:0034371
Synonyms: chylomicron remodelling
Parent terms: is a triglyceride-rich lipoprotein particle remodeling
